Disease: Pfeiffer syndrome
Species: Rattus norvegicus
Database: Rat Genome Database disease ontology annotations
Description: An acrocephalosyndactylia that has material basis in mutations in the FGFR1 and FGFR2 gene which results in premature fusion located in skull.
Identifier: DOID:14705
Synonyms: acrocephalosyndactylia type V; acrocephalosyndactyly, type 5; acrocephalosyndactyly, type V; ACS5; ACS V; Noack syndrome
Parent terms: is a autosomal dominant disease; is a acrocephalosyndactylia
Evidence codes: ISO sequence orthology; ISS sequence or structural similarity

Genes annotated directly (2):
- Fgfr1 (Fibroblast growth factor receptor 1): ISO from CTD; ISO from OMIM; ISO from ClinVar PMID:10861678; 1 more
- Fgfr2 (fibroblast growth factor receptor 2): ISO from CTD; ISO from OMIM; ISO from ClinVar PMID:10067911; 4 more
